Organism: Mus musculus
Source: Alliance of Genome Resources disease annotations
Evidence codes: IEA electronic annotation

Associated genes (1):
- Cd44 (CD44 antigen): marker via orthology, IEA based on CD44 (Hsa)

Disease: Krukenberg carcinoma
An ovary epithelial cancer that is a metastatic signet-ring cell carcinoma, which spreads to the ovary from gastric tissue.
Identifier: DOID:9597
Synonyms: Krukenberg's tumor; Krukenberg neoplasm; Krukenbergs tumor; Krukenberg tumor
Parent terms: is a ovary epithelial cancer; is a signet ring cell adenocarcinoma
